Organism: Homo sapiens
Source: Harmonizome dataset HMDB Metabolites of Enzymes
Set type: metabolite
Association: protein-metabolite associations by manual literature curation
Measurement: association by literature curation

Genes (34):
MOGAT1, APOA4, PNPLA4, PNLIP, DGAT1, APOC3, CETP, CES1, CPT2, P4HB, LIPG, DGAT2, MOGAT2, LIPF, PNLIPRP2, LIPE, MGLL, PNPLA3, LIPC, CPT1A, SLC27A1, PNLIPRP1, MTTP, LPL, MOGAT3,
APOA1, CD36, CEL, CPT1B, APOB, PLB1, APOE, LIPA, APOA5

Set: TG(24:1(15Z)/22:2(13Z,16Z)/20:5(5Z,8Z,11Z,14Z,17Z))
Link: http://www.hmdb.ca/metabolites/HMDB52249
